Organism: Mus musculus (genes given as human orthologs)
Source: Harmonizome dataset MPO Gene-Phenotype Associations
Set type: phenotype
Association: gene-phenotype associations from phenotyping studies of knockout mice
Measurement: association by various assays depending on phenotype

Genes (28):
BCL3, CACNB4, CCR7, CTNNB1, CXCL13, GCSAM, ICOS, IGHM, ITGA4, ITGB7, JAK3, LYN, MADCAM1, NFKB1, NFKB2, NFKBIA, NKX2-3, PRKCZ, PRKDC, RELB, RGS1, RIGI, RUNX1, SPPL2A, TNF,
TNFRSF11A, TNFSF11, TOX

Set: small peyer's patches
reduced size of the protruding lymphoid tissue located on the mucosa of the small intestine that is composed of densely packed B cell follicles (Mammalian Phenotype Ontology, MP_0008135)
Link: http://www.informatics.jax.org/searches/Phat.cgi?id=MP:0008135
